ZNF726 (zinc finger protein 726)
Homo sapiens, ChEA3, ARCHS4 co-expression library

Content: the 300 genes whose expression follows the factor's most closely across public RNA-seq samples

Co-expressed genes (300):
GRPEL2P1, ZNF793, ZBTB8B, CA5A, ZNF556, FAM221A, TSLIG3C, ZNF713, TCF23, XRCC2, HCAR1, ZNF506, ZBTB8A, ZNF554, NPFFR1, TMEM266, OR7D2, AP4S1, LRRC57, HERC2P5, HERC2P8, RPS6KA5, KIR3DX1, ZNF665, ZNF774,
SLC35E3, NMNAT1, GEMIN6, GTF2IRD2, LY6G5C, TLCD2, OLA1P3, PKD1L2, TRIM73, MORN3, MPV17L, ZNF850, ZNF431, LINC02210, ZNF891, TCEANC2, ACBD7, C5AR2, ZNF383, CNKSR3, MCF2L2, IZUMO2, PSPN, MRPS17P1, CATSPERG,
BCAS4, PCDHA4, PLAG1, PCDHB1, ZNF716, ZNF674, BNIP3P28, NVL, TRIM72, ATP1A4, ZNF70, NMTRS-TGA3-1, IGHD1-1, IGHD1-14, IGHD1-20, IGHD1-26, IGHD1-7, IGHD1OR15-1A, IGHD1OR15-1B, IGHD2-21, IGHD4-11, IGHD4-17, IGHD4-23, IGHD4-4, IGHD4OR15-4A,
IGHD4OR15-4B, IGHD5-12, IGHD5-18, IGHD5-24, IGHD5-5, IGHD5OR15-5A, IGHD5OR15-5B, IGHD6-13, IGHD6-19, IGHD6-25, IGHD6-6, IGHD7-27, IGHVIII-22-2, TRBD1, TRDD1, TRDD2, TRDD3, TRIM60P10Y, MOGAT3, ELOCP4, IGHD3OR15-3A, IGHD3OR15-3B, TMEM105, TSPY21P, NUGGC,
ELOCP13, KRTAP5-14P, SLC26A8, YWHAEP2, RHBG, ZNF320, MTND3P3, TSPAN10, TSPY16P, ZNF8, IHO1, IGHD2OR15-2A, IGHD2OR15-2B, ELOCP9, CCDC122, RBM22P2, XPNPEP3, PDE4C, DAND5, CDY8P, CCNB3P1, ADGRD2, KIF6, PPP5D1P, MGAT4C,
MTND4P30, PRR19, ZNF26, SPIRE2, MTND3P20, SH2D3A, ZNF445, CNR2, KCTD19, RILPL1, P2RX5-TAX1BP3, AMD1P4, TMEM192, SLC52A1, SLC9A4, DMAC2L, CEACAM22P, TERB1, MTFMT, GABPB2, F2RL3, WTIP, PCDHGA6, XKR9, ZNF829,
OLA1P2, ZNF99, PDCD6IPP2, ATXN7L3, ZNF843, HINFP, CATIP, ZDHHC24, BCL2L15, PGBD4, EBPL, RASGRP3, USHBP1, NEK5, SLC25A16, KCNG4, SCLY, PDZD7, ZNF382, SPC25, RDH13, IGKV2D-36, ORC6, ELOCP10, ELOCP34,
CLN3, NFE2L1, OPA3, OR7E94P, RPS6P20, ZNF273, HYKK, DMC1, ZBTB3, LRRC36, PXMP4, ZNF785, RNFT2, OPHN1, SLC25A45, TMEM213, GANAB, MTO1, ISY1-RAB43, U2AF2, STMND1, ZBTB25, MED15P9, SLC27A5, FAM227A,
METTL21A, HELB, EFCAB11, OPRD1, ZKSCAN3, SLC36A2, CYSLTR1, APH1A, PCDHA9, PTGES3L, FBXO48, NSRP1, FOXL2NB, TMEM116, MANSC1, UPF1, TMEM68, ZNF844, UQCRHL, MARVELD3, ASPA, SZRD1, BNIP3P37, PLEKHD1, TOGARAM2,
CRIPTOP1, FRMPD1, CMC2, SLC28A2, DAPK2, CYP27C1, CYP3A43, IDO2, AGO3, BLTP2, TMEM212, MPLKIP, CABP4, ZNF396, FAAP24, USP9YP24, HDLBP, GTF2IP7, BRK1P2, ZNF490, CHAF1B, METTL2B, MOGS, ANKS4B, LRRC74B,
CRPPA, TAOK2, LRRD1, SPATA6L, FAM177A1, SEC61A1, ELOCP33, HYPK, PTGR2, ZNF766, LRTOMT, RAB35, MINK1, ZNF90, HTN1, PCBD2, GALR1, PAAF1, WDPCP, IFT22, LYPD5, CYB5R5, PLA2G4C, ASB18, CA5B,
LHFPL5, GRAMD4P3, HAP1, GLB1L3, PKD2L2, CASP16P, UBXN2A, ORC4, SKA1, SPRYD4, GSDMA, TAF8, SLC14A2, COL28A1, ZNF969P, NOP9, SLC60A2, ZNF557, IGHVII-67-1, ACTG1P9, DISP2, EIF4G1, TRAF7, PPP1R9B, CFAP92
